Organism: Homo sapiens
Source: miEAA, miRTarBase mature

microRNAs (10):
- hsa-miR-149-5p
- hsa-miR-25-3p
- hsa-miR-27a-3p
- hsa-miR-27b-3p
- hsa-miR-320b
- hsa-miR-361-3p
- hsa-miR-423-5p
- hsa-miR-484
- hsa-miR-505-5p
- hsa-miR-615-3p

microRNA set: ATN1
